DIMDAZENIL
Homo sapiens, DGIdb

Targets (19):
- GABRA3 (gamma-aminobutyric acid type A receptor subunit alpha3): TdgClinicalTrial
- GABRB1 (gamma-aminobutyric acid type A receptor subunit beta1): TdgClinicalTrial
- GABRA6 (gamma-aminobutyric acid type A receptor subunit alpha6): TdgClinicalTrial
- GABRG3 (gamma-aminobutyric acid type A receptor subunit gamma3): TTD, TdgClinicalTrial
- GABRB3 (gamma-aminobutyric acid type A receptor subunit beta3): TdgClinicalTrial
- GABRA1 (gamma-aminobutyric acid type A receptor subunit alpha1): TTD, TdgClinicalTrial
- GABRD (gamma-aminobutyric acid type A receptor subunit delta): TdgClinicalTrial
- GABRQ (gamma-aminobutyric acid type A receptor subunit theta): TdgClinicalTrial
- GABRP (gamma-aminobutyric acid type A receptor subunit pi): TdgClinicalTrial
- GABRR1 (gamma-aminobutyric acid type A receptor subunit rho1): TdgClinicalTrial
- GABRA4 (gamma-aminobutyric acid type A receptor subunit alpha4): TdgClinicalTrial
- GABRE (gamma-aminobutyric acid type A receptor subunit epsilon): TdgClinicalTrial
- GABRB2 (gamma-aminobutyric acid type A receptor subunit beta2): TdgClinicalTrial
- GABRA2 (gamma-aminobutyric acid type A receptor subunit alpha2): TdgClinicalTrial
- GABRR3 (gamma-aminobutyric acid type A receptor subunit rho3): TdgClinicalTrial
- GABRR2 (gamma-aminobutyric acid type A receptor subunit rho2): TdgClinicalTrial
- GABRG1 (gamma-aminobutyric acid type A receptor subunit gamma1): TdgClinicalTrial
- GABRG2 (gamma-aminobutyric acid type A receptor subunit gamma2): TdgClinicalTrial
- GABRA5 (gamma-aminobutyric acid type A receptor subunit alpha5): TdgClinicalTrial
